PA-TU-8902
Homo sapiens, Harmonizome dataset Klijn et al., Nat. Biotechnol., 2015 Cell Line Gene Expression Profiles

Set type: cell line
Association: gene-cell line associations by differential expression of gene across cell lines
Measurement: gene expression by RNA-seq

High expression (745):
RHNO1, TEAD4, LOC100507424, FOXM1, ADIPOR2, TULP3, SLC22A20P, KDM5A, WNK1, KNSTRN, RAD52, CEP83, B4GALNT3, RACGAP1, CCDC77, DLG1-AS1, FBXL14, KIFBP, DCP1B, EMP1, ECD, FLJ37201, KIF20B, C11orf68, NDUFA9,
DISP2, ANAPC4, MMRN2, LOC100131132, RAD51AP1, ITFG2, RTEL1-TNFRSF6B, CLMB, TNFRSF6B, FERRY3, SFR1, NCAPD2, LOC100506753, DDX11-AS1, LYAR, YARS2, WBP11, ANO1, NUDT15, TMCC3, ZW10, IPO8, DNAJC9, SLC45A3, AATF,
CDCA3, LINC02901, NACC1, STIP1, EZR, HMGA1, FAM86EP, DRC1, MAP4K4, DNLZ, KLF2, CEP55, KIF11, DDX50, MCMBP, GRPEL1, ARHGAP11A, AEBP2, DLG1, YBX3P1, SHANK3, STRAP, SOX7, KIF18A, SLC2A1-DT,
PEAR1, NUTM2A-AS1, STN1, DNM1L, FUT8-AS1, DLG5-AS1, FBXL2, CIMIP2A, GAS6, ALG10, KIF4B, ZCCHC4, NCAPD3, C12orf60, GIT1, DHX15, DLG5, RAET1E-AS1, DNAJB12, INTS13, EED, EMC8, PSPC1, STMN3, SCARNA10,
EI24, UBE2N, RUFY2, CFAP45, SIPA1L3, DDX21, FGFRL1, LOC401052, EMC3-AS1, UBE2K, WAPL, MIR3614, LOC100129534, CHMP1A, CATSPERH, NUP37, SART1, EMG1, BMAL2, MRPS16, FLJ32255, RFX1, LOC100132240, DDX11, ACRV1,
NT5E, SPAG1, HOOK2, SLC7A5, CYSRT1, RPS6KA4, ERGIC2, M6PR, LIAT1, BORA, MIR762, PCDH1, ARAP2, FGF7P3, SNORD98, GOSR1, VDAC2, MIR943, SAC3D1, POLM, NECTIN1, IFIT2, ERI1, TOR4A, CHKA,
SHLD2, CHCHD1, FKBP4, TRNT1, MIR1178, RAB8A, NRIP2, TSNARE1, PHC1, SNRK, AFG2A, MIR3656, TPX2, TMEM223, LOC554249, UTP6, LOC93622, POLA2, MIR937, SURF2, RNF26, PPP1R14B, MSRA, MIR3610, ANXA11,
BATF2, DIAPH1, CMIP, KLF3-AS1, GLIDR, SEC24C, LOC100130547, SUSD2, EFHD2, HSPA8, NCEH1, RPS26, ZNRD2, MSX1, MBOAT2, TACC3, MTERF3, HYLS1, NRP2, TOGARAM2, AP3M1, ANXA7, CDCA5, INAFM2, LOC100506476,
RAD23A, TP53TG5, HSP90AB3P, SEC23IP, TGM2, SNX15, USP2-AS1, C4orf36, BEND3P3, ORC3, ELP4, NELFB, LINC01963, CHCHD4, GADD45GIP1, TUBB4B, DBIL5P, MRPS35, SNORD67, PLEKHG6, DCTN1-AS1, MCRS1, SPEF1, WBP11P1, HMBS,
MECOM, ITGA6, ISY1-RAB43, EXTL3, SLC35F2, ANP32CP, BMPR1A, CWC15, MRPL3, MAML2, PPIL6, CAMK2G, MALINC1, UNC93B1, ISY1, INTS4, EHD4, TEX30, TMEM11, NEMP2, EIF3A, MTBP, LOC728975, PLBD1, HTR7P1,
PIH1D2, DHRS7B, TIMCC, EPN2, PAQR7, IQCN, TTLL9, PRIM2, ARMC6, POGLUT3, SPTBN2, TMEM87B, MRPL15, COTL1, MEAK7, CENATAC, KLHL42, EXOSC3, TWF1, SLC16A5, GJC2, DNA2, MIR573, DDHD2, TRIM25,
PALM, AQP6, MYOF, S100A5, MIR3618, VSIG10, APEX2, CFP, ETS1, MRE11, NOP2, FAM3C, CATSPERZ, TAOK3, LOC100129034, DLAT, QNG1, LY6G5C, PODXL, TTC12, EXPH5, FOXJ2, IFFO2, ZNG1A, TAS2R68P,
TESMIN, CAPRIN2, ANKS6, ASF1B, OGFRP1, H4C16, AZIN1, PARP4, IRAK1, MCM4, BLOC1S4, KIF20A, CCNB1, TMEM170A, MPL, TIGAR, E2F4, NAA35, ERLIN2, MTAP, MAGOHB, TSPAN18, PACRGL, TP53, FGFR1OP2,
PCNX3, COPRS, PSMD11, KATNA1, SKA3, TRIR, FERMT1, DDX46, TUBA1C, GAPDH, GJD3, USP5, OTUD6B, CDC42EP4, RIPOR1, RAD21-AS1, CHTF8, CPLX1, PARP11, BCCIP, HMGA1P8, FAM86HP, LRRC8A, CCDC9B, TTI2,
ACER3, GTF2E2, FOXO1, CMTM7, TMEM126A, SUPV3L1, SNORD68, PTGES2, RABEPK, CFAP157, AP2B1, MMS22L, CGAS, ASTE1, ITPR3, CFAP73, PUM3, LPCAT3, THG1L, DMAC1, UBAC2-AS1, SUCLA2, LOC100129931, FTCDNL1, PSMD7,
DPH6, BUD13, SDCCAG8, SNORD63, ARCN1, ACTR3C, ACSL5, INPP1, GLB1L2, THOC3, EIF4G1, DPAGT1, NUDCD2, SMC5-DT, XRCC4, COMTD1, LINC01465, GLE1, DDX10, GUCY2C, ANAPC16, NSD2, STT3A, RTEL1, CXorf38,
CMTR2, CASC2, HIKESHI, TMEM254-AS1, PKN3, LOC100129361, KBTBD3, FANCG, CHEK1, MRPS17, POLD3, TMC5, TEFM, RASA1, MIR3940, MYO5C, CCNB2, KCNJ5-AS1, FOSL1, HSP90AB2P, LOC100128361, CEP83-DT, LOC642361, PERM1, TATDN1,
COPS5, PPCDC, ARF3, ACTRT3, ENKD1, ECT2, GDPGP1, TMEM238, PTGDR2, SSPN, PIGW, SPATA32, SPACA9, MTHFSD, TIPARP-AS1, SMIM19, ANKRD11, BYSL, MRPS10, CENPB, CIZ1, ABLIM3, RPS24, VPS26A, WDR38,
RNASEH2A, STYK1, IRAK2, RPL13, PIBF1, RNU7-1, CFAP210, C11orf65, RALB, TAPBPL, USP28, UPK2, C2CD5, STX18-AS1, MRPL42, SDHD, LOC439994, FAM149B1, CTNNAL1, ARHGDIB, CARD10, CTU2, PPA1, TAPT1-AS1, UTP4,
CPTP, NHERF2, CNNM3-DT, CCDC91, HIBCH, SERTAD2, POP5, IK, PATL1, TRAPPC4, FAIM, KARS1, DTD1, HSF1, ZDHHC5, ZNF487, CRSP8P, CCT6A, NEK2, SNORD96A, B9D1, FARSB, AIMP2, PTPRB, MIR1306,
KANSL1-AS1, KLHDC4, GPR153, ZPR1, NAGS, AANAT, NEK11, CDT1, STK4-DT, NELFA, MED21, LRP11, ATAD1, UCHL3, BCL7C, LATS1, RAB11B-AS1, RAET1K, PKP2, FTO-IT1, DNAAF10, TBC1D2, PKN1, CDC25C, HOXA3,
PFDN1, MRPL18, TRIP10, CWF19L2, SH2D4A, TNFRSF1A, HAS3, SLK, EEF1AKMT2, LOC100506354, ZBTB2, ULBP3, PRKDC, RAPGEF3, PLXNA1, KPNA4, OIP5, CTNND1, CMAS, SCARNA22, TBC1D14, TMX2-CTNND1, NUFIP1, HNRNPH3, BCL9L,
KCNQ4, ACBD7, OAS3, ASAP2, EEPD1, DERA, PM20D2, APOLD1, CARNMT1, GEMIN4, SUGT1, LAMA3, RBM7, LRRC61, PRPF19, TUT1, DDX18, FAM86C2P, EXOSC6, IQCH, HSDL2-AS1, NFE2L3, YBX3, PYCR3, SLC2A6,
VPS29, PLCB2, XPA, PLEKHA5, RPGR, TBC1D5, BAG3, NOS1AP, MYH16, SH2D3A, TNK2, RAB35, PRPF4, BAIAP2, HBEGF, SGO1, SENP1, RPUSD2, GHITM, NR2F6, ITPKA, SLC25A16, PHLPP1, CATSPER2P1, KHDC1,
HOXB7, MAN1B1-DT, RPL13P5, TSPAN15, SULT1A3, LEKR1, DDX54, SPATA17, IFIT3, CXCR5, C6orf132, LAT, LRRC75A, NR1H3, DDX47, COA4, CKAP2L, SLC29A3, POLR3A, PINX1, RPAP3, EHBP1L1, NANS, MT-TQ, BCL2L1,
SEMA4B, ADRM1, ARHGEF4, PPP5D1P, ZNF341, GAS2L1, ADAP1, SF3B2, CBY3, COPS7A, OTUB1, ESAM, TCOF1, ITGB4, TBCCD1, CAPRIN1, CFAP43, TUBGCP2, RPF2, ZNF488, GTPBP6, LRRC20, ADORA2B, PAFAH1B2, PXN-AS1,
ZBED8, GCSH, NAT10, MSMP, UBE4A, AIF1L, PITPNM3, XAB2, MEIG1, MARCHF5, RARG, EIPR1, FAM120A, CYFIP1, MRPL2, VDAC3, MARK2, RGS19, HINT2, OTUB2, DCUN1D5, VPS35, BANF1, PTPMT1, LOC100507546,
PLK1, SPIN2A, MRPL51, HDAC7, ZMIZ2, PARL, KCNIP4, RRS1, STOX1, TRAM2-AS1, NARS2, TRIM59, RCE1, SPATA33, TBX6, SHMT1, SCNN1A, LOC100130987, THAP12, ANKAR, GSDMA, AKAP10, ITPK1, PRR11, HERC2P9,
SPATA2L, TNIP2, SRSF9, NPAT, PRICKLE1, DNAI7, ZNF318, MRPL22, PLCE1, PHF19, NUDT21, RPL9, JADE2, EHD1, TMEM216, ATP13A3, MIR630, SERPINB9, RNU2-1, NDUFAF6, NCF2, HEBP1, LMBRD1, BOP1, RNU2-2,
RSPH3, ACP6, NTN4, BPNT2, PNO1, LOC100049716, TTC9C, EXOSC7, MAP3K5, PLPBP, DHX16, PHACTR2, TADA2A, BIK, TMEM181, FBXW4P1, FAM169A, NAPRT, TRAF2, HSD17B1

Low expression (680):
NONO, HNRNPA1L2, IGSF8, ZKSCAN8, PKIG, SDHC, PJVK, NBPF3, RALGAPA2, CALCOCO1, SLC26A6, GGH, RAB3A, FAT2, BLMH, LYSMD1, YPEL2, LOC100133286, NT5C3B, MLEC, MRPS21, ZNF555, RNF187, EID2B, UNC119B,
LOC554206, KCNQ1OT1, RAB8B, SEMA6C, ZFYVE1, PIGM, KIAA1586, PILRA, ARID5B, ARL4D, IRGQ, KDM7A-DT, LINC00999, ZNF396, KLHDC8B, ANKRD24, SHF, ZNF850, FBXO41, CFAP53, PRKD3, DNM3, MIR4743, PGBD1, CBR1,
FOXN3-AS1, GSTA4, KHDRBS3, FLJ21408, STX1B, ARID1A, HDAC5, SCNN1D, SYNE4, AGK, PBRM1, EDC3, CDK20, CPLANE1, PNPLA8, RYBP, FOXN3, MRI1, ADAM22, MLYCD, ENO4, GLT8D2, ABHD4, TCEAL4, IL16,
MIR4793, PPM1K, RRAS2, RBM5, SUSD6, DENND5A, MOCS3, GLMP, NCKAP5L, TSPAN31, APH1B, DNAJC28, SETD4, ATP8B3, GAMT, USB1, LOC100507053, MUM1, UNC5CL, FERMT2, DDX17, OAZ1, WIPI1, PAOX, PSAT1,
SPPL3, AFF1, G3BP2, PNLDC1, RASIP1, ZNF614, ZNF546, TSC22D3, ATP6V0B, FNBP1, MAPRE2, ELAPOR1, GRK3, ZNF836, DZANK1, BEX3, IP6K2, MKRN1, NAT14, EBLN2, HCN2, SMARCD3, LOC100130950, ZBTB21, TMF1,
DBT, FKBP1B, MMP19, BCAT2, GPC2, ZNF433, ELMOD2, MMAA, FAM43A, SGK2, FTCD, STARD5, EIF5A2, GHDC, PBXIP1, FADS1, LOC100134822, AHCYL2, ZNF141, PHGDH, PMM1, TCP11L1, RAB30, TMEM225B, CPEB4,
SEPTIN1, BAP1, WDR91, LILRB3, INSRR, UBXN6, WDR25, ZNF350, FAM89A, ARR3, BAG2, LOC100507564, ARIH2, NDRG2, FAM228B, COQ8B, ARL15, ZNF181, SAT2, TGFB3, GSTM2, PPIE, PMS2P5, ANKRD17, ADA,
POPDC2, LOC653739, ZNF585A, SIRT4, ARHGEF25, SPMIP4, ZNF32, GUSB, BDH2, ULK1, HCST, MIR4700, SPEG, ZFP30, ODAD4, CYP27A1, EXOC4, DCAF5, P3H1, WFDC3, BICDL3P, KLHL41, WDR45, RTL6, MAGED2,
NRSN2, ZNF578, SELENOK, MIR3153, ZMAT3, RNF8, CCDC71, POLR2B, RIMS3, SCIMP, MLF1, SLC15A2, CCNJL, PELI1, TIA1, CAPN11, MRPL35, STK11IP, SCUBE3, PRO0611, GALNT18, MYH10, APBA1, TP53INP1, INPP5J,
ZNF510, NPAS1, MTRNR2L1, CCDC136, GNG3, KIFAP3, UQCR11, PPP1R9B, ZFHX2, BTG2, ST7-OT4, SCPEP1, EPHA4, TCEAL9, RCAN1, CLIC2, TTC3P1, SNORD99, RERE, ZNF697, CASTOR3P, LOC100653247, HEMK1, VWA5A, KCTD20,
ARRDC4, PFKL, PLIN5, ZDHHC1, TMEM50A, MIR4750, GARNL3, ERICH6, NUAK2, FTL, LINC01278, DACT3, LOC100128164, RNASEL, PHF21A, GNRHR, UQCRC1, ZDBF2, CSRNP2, SAMD14, CTIF, ARFGAP3, MYEF2, ZNF24, LHB,
DAPK1, RASD1, TCF7L1, DENND2C, CCR10, TMC3, NISCH, UROD, SMARCA5, KDM5B, SAMTOR, MT-CO1, LINC00235, TMEM165, EPOR, SNORA3B, ZKSCAN4, UBE2Q2, HAP1, ZNF37BP, SEC14L1P1, CREB5, SMPD5, DHRS7, TET1,
ZNF681, AMOT, MIR637, GOLGA8B, ZNF529, TMEM167B, ACLY, TSPYL4, PAG1, GSTM4, COIL, TFDP2, LRP3, KDM4A, CHPF2, WDR35, RASA4, ADO, STAT2, ZNF610, TIMM10B, GATA2, NRN1L, GALK1, MT-ND5,
ZNF655, LOC100505951, ANXA6, SEC16B, PPARA, NHS, IMPDH1, RNF216, LINC01547, YPEL5, TMEM198B, ZNF432, KLHL24, SYT11, NAV1, LINC00921, CD81, RELL2, ACP5, LDB1, USP4, CDKN1A, RPP14, PPP1CB, LOC100506486,
ANKZF1, C1GALT1, DIP2C, LRP4, ZNF132, MORC3, CUL1, DNAJB9, COL9A2, IL10RB-DT, NREP, EVL, PLOD2, KMT2E, UAP1L1, CHST7, PALM2AKAP2, SCARB1, TMEM50B, TYW2, CCDC159, SMARCA2, C2orf92, SIRT2, ABCB8,
NCKIPSD, STAG3, LOC730098, ZNF175, LAMTOR3, ZNF426, SEMA3F-AS1, LINC00294, ZNF670-ZNF695, MGST3, CYP1A1, LOC283693, PRDM2, HBP1, RNFT1, SMARCAD1, RHBDL3, PARVB, RAPGEF2, RNF167, KIAA0513, SPPL2B, B4GALNT1, ZNF672, ZNF254,
TPP1, PRODH, PREX1, SNORA13, MITF, RANGRF, EFR3B, ZKSCAN1, SMC1B, TMEM150C, GOLGA8A, SNORD94, MKLN1-AS, CDKN2AIP, ATG14, PSME4, LRRIQ3, BMF, EGR2, EFNB3, LINC01176, ADCY5, MTHFR, MKLN1, RFLNB,
LBH, NEU1, ITGAL, CAPN3, PYGL, MSI2, BNIP3, CBS, IGF2BP1, ZNF595, ZNF211, SLC25A35, SNAP23, SNORA75, NDRG1, FUT2BP, RBM6, STK32C, PODXL2, ZDHHC4, ARHGAP9, BET1L, DUSP22, LZTS2, FOXO4,
INSR, YWHAG, SHMT2, C19orf12, C19orf38, TPMT, MT-ND6, SNORD69, DNAJB2, RBM5-AS1, AMT, TTC3, MAOA, CCDC126, LRRN4CL, UBE2D3, STIM1, UBAP1L, PHACTR1, FBXO17, ZSCAN25, PARP6, SH3BP5L, NIPAL3, SLC16A14,
TMEM45A, TRIM4, CPM, BRWD1, APEH, SEC24D, CTAGE7P, DTX3, ZNF695, ZNF37A, KMO, PPP2R3A, PGAP3, RASA4CP, MSANTD4, RNF34, TINCR, TIAM1, ITPR1, MAPRE3, ZNF85, COL11A2, SLC12A5, LINC00310, MDGA1,
CSGALNACT2, DPY19L3, POU6F1, AFAP1L1, RECK, CPEB2, NPIPA1, SEPTIN5, SUPT7L, GLT8D1, OLFML2A, TBKBP1, FBN1, SIRPA, LRP8, FNIP2, SPTBN4, ELOVL5, RTL8C, CYBRD1, BET1, OTUD1, SLC26A10P, NOCT, TMEM59L,
DOCK11, PTK7, EBF4, CIART, GALNT1, PELI2, PIK3C3, MIR7-1, MTF2, ZMYM6, SYNPO, CILK1, OBSL1, OPN3, LOC100507306, TTC28, PLA2G4C, SNORD21, MANBA, CFAP126, ARL6IP5, TBC1D17, LDHB, PIP5K1C, HERPUD1,
YIPF1, TLN2, IGFBP2, GATAD1, NR4A1, LAPTM4A, CLDN15, MRAS, MAPK8IP1, DOK1, FCMR, SLC25A44, POLK, PSTPIP2, MAP7D3, CCDC13, DNAJC12, LINC00926, WDTC1, ARL5B, RIMOC1, IER3IP1, TNFRSF19, RABAC1, EIF4E3,
KCNAB3, LRP1, KLHL13, ACADSB, INPPL1, CLCC1, SPACA6, FAM87B, SLC11A1, COL7A1, TMT1A, PIP5K1A, INSIG1, CCDC14, IFRD1, SNHG32, MAP1LC3B, GNRH2, GRB10, QPRT, AKR1B1, KATNAL1, SDAD1, LOC100506844, IL6R,
HECTD3, PFKFB4, CCNI, CDIPT, TEP1, SIAE, PRAF2, GNAL, RAB3B, SMARCA1, ZFAND5, TFAP2E, USP16, COMMD1, POGZ, TMEM147, ZNF876P, ACSBG1, FCHSD1, PTPRG, ZNF70, NAPA, MAP2K6, CAMK2D, WARS1,
ZNF385A, ATXN1, ZFYVE26, C12orf43, FAM117A, RASA4B, ABTB1, RHOA, BLOC1S2, DOP1B, LOC100652925, TNS1, TENT5C, ZNF133, TRIM6-TRIM34, STRIP2, BAMBI, DSTYK, ST6GAL1, FBXO27, DAD1, TCF4, KLF13, GMPR2, PCSK4,
USP33, SLC12A6, PCSK6, SIPA1L2, ZSCAN21, LOC100379224, ATP6V1G1, SOCS4, NEXN-AS1, SRC, ANK2, ZSWIM6, APOOL, UBN2, AGPAT3, QRICH1, LUC7L3, HEMK2, GDPD1, AACS, CYBC1, ZNF692, ZBTB1, MRPS6, RDH11,
ZNF404, CSRNP1, B3GNT7, CCER2, UBE2G2
